AFF4 (ALF transcription elongation factor 4)
Homo sapiens, ChIP-Atlas target genes

Method: ChIP-seq peaks within 1 kb of the transcription start site, averaged over public experiments; at most 1,000 genes are listed

Genes ranked by mean peak score (1000):
MTRNR2L2, WDR74, MTRNR2L8, PGK1, POLDIP3, H1-2, H4C15, H4C14, SIRT4, C12orf57, H1-4, H2BC5, H4C12, ZBTB4, POLR2A, H3C2, H4C11, HNRNPA2B1, CBX3, RGPD2, RGPD1, H2BC21, H2AC20, H2AC21, NPAS4,
H3C15, H3C14, H2BC11, H2AC11, SLC39A10, IER3, EEF1A1, H2AC19, H2AC18, FLOT1, H4C3, MCL1, SRSF7, MT1E, JUNB, GPR137, KMT2A, H3-3B, EIF4A2, RHOB, FOS, SLC38A2, MT2A, EIF4A1, GTF2A1,
TTI2, TUBB4B, BAD, TFRC, H2BC17, H2AC17, H3C13, H2BC18, SLC3A2, H2BC12, H2AC12, TUBA1C, CCNL1, MAT2A, UBC, MT1X, SRSF2, MFSD11, DUSP1, DDIT4, H2BC4, H2AC6, DGAT1, ZNFX1, H4C8,
RPL12, LRSAM1, ZBTB37, FUS, H4C5, RPLP1, TUBA1B, BTG1, PARP2, TOB1, TRIB1, DNAJB1, KRT8, MYLIP, STAT3, DUSP2, GADD45B, H2BC8, H2AC8, MRPS18B, MYC, CITED2, H3C8, NFKBIZ, VCL,
INTS6, GAPDH, XBP1, IER5L, DDX5, ACTB, H1-10, CDC25C, SRSF6, DAGLA, ID1, HSP90AB1, FAM43A, PKM, MYL12A, JUND, NXF1, NR4A1, FAM53C, HNRNPH1, TPI1, TM4SF1, CSRNP2, H2BC13, H2AC13,
EGR1, IER5, H2AX, CXXC1, RPL10A, RPL3, HSPA8, JUN, PRDX1, DDIT3, TRA2B, POLR3D, TAF1D, BKGD, RPL10, SCRIB, NABP1, STX16, FTL, POLR2J3, CCDC80, TRAF7, SRSF3, CALM1, MTHFD2,
RPL22L1, UBB, HEXIM1, PNP, H2BC14, H2AC14, PPIA, METTL3, RCC1, SLX4IP, EIF1, STEAP4, APTX, TNFSF9, HSP90AA1, RPL41, RPLP0, LDLR, RCOR3, ERRFI1, LEMD2, KRT18, RPL37, ATF3, HSPA1B,
LRRC37A3, HNRNPA1, CBX5, SELENOT, MTRNR2L9, DNAJB4, H4C9, PCIF1, NPM1, MEPCE, TMSB4X, CYCS, PBLD, HNRNPH3, DNAJC25-GNG10, DNAJC25, CCN2, THBS1, ADI1, BRD2, SRSF5, ING1, H3C7, UCKL1, PSMD3,
H3C1, DNAJA1, GPRC5A, MAN2C1, EIF2D, RPS12, PTP4A1, CALM2, KLF2, FAM227B, DTWD1, RPS2, ZCWPW1, ITPRIP, SOD2, H4C1, H3C4, RPS6, EEF2, CTPS1, RPS27, H2BC9, LDHA, PHLDA2, TPT1,
FSCN1, P4HA1, NFE2L2, CTNNB1, RPL13A, TOB2, CCN1, HNRNPAB, SKP1, RSRP1, VAMP1, TMEM242, ENOSF1, C1orf174, IMPDH2, SLC25A6, NDUFS3, KBTBD4, BAIAP2, WDR1, RPS3, DDX3X, MTRFR, MTF2, MRPS35,
IQSEC3, FTH1, HSPB1, GADD45A, HERPUD1, FOSL1, PPP4R3A, ACTN4, TAF4, RPL8, MKNK2, PABPC4, H4C2, SEPTIN7, CDK5RAP2, ATAD2, ZWILCH, SCAND1, RPL4, RPL5, RPS16, SLTM, ZNF143, FRA10AC1, GSPT1,
AMD1, POLG, ASH1L, HEXIM2, HSPA5, ARL6IP1, DRG2, H1-0, PARK7, BTG2, FBXO31, ANKRD40, ZNF341, SLFN5, HNRNPU, SLC20A1, ZFAND5, CCDC59, NME1-NME2, NME1, QRICH1, PIK3R3, AFF1, KLF6, CREM,
NUCLEOLIN, LUC7L2, TXNIP, OPA1, PHF12, H2BC15, H2AC15, XKR7, ZNF484, SNRPB, BCL2L13, ANO10, ABHD5, SPTAN1, H3C10, NCOA3, FASN, PPP6C, NDRG1, DYNLL1, USP32, ZFP36, SNX17, EIF2B4, ZSCAN31,
XPO5, TMSB10, RPS20, POLH, TIPARP, RPS15, NDUFAF1, SLC7A5, PABPC1, CDKN1A, NUDT3, CSKMT, C11orf98, ZBTB45, TRIP4, LSR, SURF6, GBA1, ATP1B3, ARF4, HSPA1L, HSPA1A, CKS2, NUFIP2, NDUFAF3,
DALRD3, B2M, USP31, KRABD2, TATDN1, NDUFB9, EIF4G2, MYH9, SLC1A5, RAB7A, RPL6, CEBPA, TAF15, SQSTM1, KDM2A, AQR, DDX23, NRL, CIRBP, NARF, MRPL44, CEBPB, C19orf48P, NCOA7, S100A13,
MARCHF6, KANSL2, ZC3H6, RABGGTB, H2BC7, H2AC7, ACSL3, RPS8, PSMD8, EIF1AD, BANF1, NFX1, CCDC124, TXNRD1, EIF4B, GNAS, EIF5, C9orf85, ABHD17B, RETSAT, VPS52, RPS18, KNTC1, SGK1, JMJD1C,
EPC2, JPT1, ZC3H10, ID2, INTS12, GSTCD, MAP1LC3B, SNAPC5, SLC39A13, TPM4, TCIM, HMGCS1, THOC3, RNF187, CITED4, MRPS23, ZNF398, SESN2, EXOSC6, NBN, RPL7A, MED22, ATF4, SLC24A1, INTS14,
SRSF10, HSPA9, RND3, CCT5, ATPSCKMT, AP3S2, TERF2, TUBD1, RPS6KB1, DUS2, DDX28, GTF2B, HIKESHI, RPS24, GPX1, HSPE1-MOB4, HSPE1, HSPD1, SMARCD2, KDM4A, H1-5, SLC25A3, CD55, PDLIM5, ETF1,
TSC22D1, ICAM1, UBE2S, PRMT5, KLF7, GDF15, NDUFS7, CREBL2, SERP1, EIF2A, SLC35E2B, MSL2, DNAJC9, TMBIM6, SCNM1, LYSMD1, ZBTB2, TOP1, PCID2, CUL4A, EIF2S2, AARS2, PHLDA1, RBMX, PTBP1,
PGAP2, MRPL34, DNAJA3, RPL23, RIPK1, MATR3, EGLN3, TOR1A, DICER1, DPY19L4, RPTOR, POR, TEFM, RDH10, PDCD6, PRKCSH, ODAD3, HEMK2, KAT7, KLHL12, ELF3, RPS4X, PLK2, BASP1, ELL2,
PTMA, VPS28, RAD23A, PEMT, RPS7, POU2F3, SUGP2, ARMC6, CPSF1, RELT, OASL, SLMAP, NAT10, VPS29, RAD9B, ADK, FEM1A, RPL11, CALR, SIRT1, CRLS1, WSB1, PCK2, HMGB1, ARC,
TMEM14C, ATG16L2, IPO4, WDR47, SLC30A6, ADPGK, ANKRD26, RNF19A, TFPI2, RPL7, RPL24, HEATR5A, SFPQ, NUF2, GTF2H2C, TAF5, RAD54L2, DDX19B, AARS1, H4C16, FAM133B, NOCT, TAF12, SRSF1, OAZ1,
RIMOC1, ATXN7L3, TRIB3, SNX5, PTEN, MGME1, KLLN, SSBP1, GABPB1, SF3A3, NOB1, CDK5RAP1, RPL31, POLR3E, GTF2H2C_2, NOTCH2NLA, MRPL3, SUB1, PEX3, ADAT2, MORF4L1, RPSA, STK38L, H3C3, EIF3E,
CCNT1, MRPL40, HIRA, DHPS, COX19, YARS1, S100PBP, IDI1, RPL36, ZNF425, TNPO1, ZNF217, HMGN2, AHCTF1, SPRTN, EXOC8, SREBF1, NDUFS1, EEF1B2, PRDX2, HPS5, GTF2H1, CHTOP, RAD23B, MYO1E,
MOB4, SNRPD1, NCBP2AS2, NCBP2, CCDC174, PRKAG1, C17orf75, RPL37A, MRPS15, LRCH4, FBXO24, KRT17, AURKAIP1, TBC1D30, RAB35, DNAJB12, DPP8, MAPK1IP1L, USP36, TAX1BP3, EMC6, NR4A3, SECISBP2, SLC16A1, SETD5,
RBM7, NOP58, C11orf71, SMIM10L1, PRH1-TAS2R14, MRPL21, IGHMBP2, RPS26, PCNA, ZER1, DUSP5, AMOTL2, NKIRAS1, RPL13, PPP1R15B, TSR3, GNPTG, SAMD8, EIF2S3, CFL1, TATDN3, NSL1, TVP23B, FBXW2, BZW1,
ANP32E, NOTCH2NLC, NOTCH2, H1-3, TPGS1, NUDCD1, DCAF10, ATR, SDCBP2, ZCCHC3, VPS33A, MRM3, GLOD4, TMEM101, IMMT, NUDT4, THAP5, DNAJB9, NSFL1C, FAM228B, DIDO1, TDP2, SF3B6, ACOT13, CDC37L1,
GTF2H2, TXNDC15, FMC1-LUC7L2, FMC1, EEF1AKMT4-ECE2, EEF1AKMT4, ALG3, EIF4A3, CDKN1C, EZR, COPS7B, TSPAN10, SEC22B, NPLOC4, PARD6B, CTH, DYNLT2, ERMARD, RAD52, LAMP1, RABGEF1, GNS, CAP1, ARRDC3, ATP6V0C,
ADM, SERPINB1, SECISBP2L, SDCBP, ADAMTS1, BHLHE40, FOSB, RRP15, TUBGCP3, KCTD5, PHB2, DCP1A, CCNC, RPL36A-HNRNPH2, RPL36A, KIF27, BTK, RRAS, TRMO, FEM1B, MARCHF7, CDKN2B, NFYC, ATP5F1B, SKIL,
NOLC1, BMP2, TSLIG3B, ANKRD13D, VMA12, POLDIP2, PRCC, NOL7, CELSR3, TMEM41A, RNF139, PPP1R15A, ZNF248, YBEY, MCM3AP, NEDD9, TMED2, PPP1R8, CDK11A, UBR5, RPS19, TCTA, RHOA, NR1H3, COMMD2,
CDKN2AIP, ICE2, TOP3B, STXBP3, CALCOCO1, ACP2, RPL15, U2SURP, NCBP3, SZRD1, SART1, MED23, MTCH2, GOLPH3, DDX1, HNRNPA3, RBBP6, TM2D1, NMNAT1, LZIC, LTA4H, LRP6, EED, HERC4, C2CD5,
ACYP2, BNIP1, ELK4, CREBZF, SP3, RPS29, SNAI1, FAF1, PSMD6, FAM149B1, ECD, SMN2, SMN1, NDUFC2-KCTD14, NDUFC2, C5orf24, TRIM37, PRRG2, NOSIP, USP42, SDE2, CRBN, TSTD2, NCBP1, DGCR8,
NACA, INTS13, FGFR1OP2, EGR2, SMC1A, RIBC1, SMOC1, TPD52L2, VIRMA, LONP1, TSPYL2, NHERF1, CXCR4, WDR4, MRPL53, CLTC, TMEM267, INTS5, ARID2, CWC25, MRPS16, SLC39A3, GTF3C3, JRK, PCNX4,
USPL1, NDUFA12, ZSWIM7, TTC19, STOM, PFKM, ITFG2, CLPB, BORCS5, YWHAG, RINT1, TSC22D2, OXCT1, GOLGA1, SACK1D, TUFT1, SCAF1, MAFF, SPRYD3, PTDSS1, MTERF3, NIP7, COG8, C8orf33, DBR1,
EIF2B5, XRCC5, BCAR3, ZNF34, MDM2, IRF9, CDC6, RMND1, DCPH1, CRADD, TBL3, LSM5, PCBP2, TMEM222, WASHC4, NQO2, TPR, SRRM1, ODR4, TACO1, COPZ1, LRCH3, KITLG, HMGA1, DPH1,
RNF168, TANK, ZNF622, RPL38, PEX39, SLC35E2A, PREPL, PPIB, CAMKMT, ASS1, PPP1R2, AZIN1, PGBD2, SENP1, ZNG1E, DSTYK, ERN1, P4HB, RPL26, MPHOSPH10, CHD1L, ASNS, SLC44A1, STRIP1, TRIAP1,
TMEM138, CYB561A3, ZNF76, NAMPT, HNRNPA0, BRIX1, SNRPB2, WDPCP, MDH1, USP30, POLR2J, NEURL2, CTSA, RFX3, GPAM, E4F1, WDR36, MBTPS2, PSMG2, FNDC3B, FBXL13, ARMC10, HMGB2, TSNAXIP1, RANBP10,
ZCCHC4, NADK2, PMAIP1, CLTA, SDHAF2, CPSF7, WASHC2A, TOMM6, THEM4, COPS7A, PAK2, ATP5MC2, NET1, TRIM28, MAGOHB, RABEP2, PSMF1, TBC1D22A, MKRN2, BLOC1S6, ADSS2, SNRNP70, RPL22, ATXN7L2, SRCAP,
LOC730183, UBE2L3, CATSPERD, MRPL12, DDX41, EIF3D, TRIM25, BAZ1A, TSFM, MICU2, TOR1AIP1, PPRC1, TM2D3, NOXA1, MRPL45, UBE2D1, RPL27A, REXO4, ATP5MF-PTCD1, ATP5MF, NUP188, DOLK, TMEM167B, NUP62, IL4I1,
DDX39B, ATF5, SNAP47, JMJD4, SLC30A5, OSER1, TMPO, SNRPG, F2RL3, KIF23, AP1G1, SH2B1, RPL27, C10orf88, PBRM1, NUDT15, GNL3, STRBP, HNRNPC, LUC7L3, WASHC2C, RNPS1, ENDOG, NDUFB1, KDM1A
